phosphopentomutase activity
Homo sapiens, Gene Ontology annotations

Catalysis of the reaction: D-ribose 1-phosphate = D-ribose 5-phosphate. Also converts 2-deoxy-alpha-D-ribose 1-phosphate into 2-deoxy-D-ribose 5-phosphate.

Identifier: GO:0008973
Parent terms: is a intramolecular phosphotransferase activity
Aspect: molecular function
Evidence codes: IBA biological aspect of ancestor; IDA direct assay; IEA electronic annotation

Genes annotated directly (1):
- PGM2 (phosphoglucomutase 2): enables, IDA PMID:17804405; IEA; IBA
